Organism: Escherichia coli K-12
Source: Gene Ontology annotations
Aspect: molecular function
Evidence codes: EXP inferred from experiment; IDA direct assay; IEA electronic annotation; IPI physical interaction

Genes annotated directly (5):
- chpS (ChpS antitoxin of the ChpB-ChpS toxin-antitoxin system): enables, IEA
- mazE (antitoxin of the MazF-MazE toxin-antitoxin system MazE): enables, IDA PMID:12533537; IDA PMID:12718874; EXP PMID:27026704; IEA
- prlF (antitoxin PrlF): enables, IPI with yhaV PMID:17706670; IEA
- relB (antitoxin/DNA-binding transcriptional repressor RelB): enables, EXP PMID:17924660; EXP PMID:19297318
- relE: enables, EXP PMID:19297318

GO term: toxin sequestering activity
Binding to a toxin to prevent it from interacting with other partners or to inhibit its localization to the area of the cell or complex where it is active.
Identifier: GO:0097351
Parent terms: is a molecular sequestering activity
